glycosylceramide flippase activity
Schizosaccharomyces pombe, Gene Ontology annotations

Catalysis of the movement of glycosylceramide from the exoplasmic to the cytosolic leaflet of a membrane, using energy from the hydrolysis of ATP. Glycosylceramides are ceramides containing a functional group derived from a sugar.

Identifier: GO:0140351
Synonyms: glycoceramide flippase activity; glycosylceramide flippase activity (exoplasmic to cytosolic leaflet)
Parent terms: is a sphingolipid intramembrane carrier activity; is a flippase activity
Aspect: molecular function
Evidence codes: IDA direct assay; IEA electronic annotation; ISS sequence or structural similarity

Genes annotated directly (2):
- dnf2 (phospholipid-transporting ATPase): enables, IDA PMID:30530492; ISS; IEA
- SPOM_SPAC4F10.16C (P-type ATPase): enables, ISS
